peptide hormone receptor binding
Gallus gallus, Gene Ontology annotations

Binding to a receptor for a peptide hormone.

Identifier: GO:0051428
Synonyms: polypeptide hormone receptor binding
Parent terms: is a hormone receptor binding
Child terms with annotated genes: gonadotropin-releasing hormone receptor binding (1); thyrotropin-releasing hormone receptor binding (2); corticotropin-releasing hormone receptor binding (3)
Aspect: molecular function
Evidence codes: IBA biological aspect of ancestor; IEA electronic annotation

Genes annotated directly (4):
- VIP (vasoactive intestinal peptide): enables, IBA
- ADCYAP1 (adenylate cyclase activating polypeptide 1): enables, IBA; IEA
- PTH (parathyroid hormone): enables, IEA
- PTHLH (parathyroid hormone like hormone): enables, IBA

Further genes annotated to more specific terms (6):
A0A8V1AI14, GNRH1, GPHB5, LOC121110414, PSMC5, UCN3
